Organism: Homo sapiens
Source: Harmonizome dataset GeneRIF Biological Term Annotations
Set type: biological term
Association: gene-biological term associations from literature-supported statements describing functions of genes
Measurement: association by literature curation

Genes (8):
CASP2, GLS2, MDM2, PIDD1, PIN1, PPP1R13L, RAD51, TP53

Gene set: p53s
